ETV5 (ETS variant transcription factor 5)
Homo sapiens, ChEA3 tissue library, ovary

Content: genes co-expressed with the factor in samples of this tissue

Co-expressed genes (300):
DDX1 NAP1L1 UBE2G1 PPP1CC PIP5K1A SMIM13 EIF3J EIF3H SUPT16H PSAT1 AC108463.2 PPP2CA RFC4 GARS1 EXT1 RP11-15K19.2 SLC35G1 MSH2 RAD21 DESI2 NPM1 WDCP PFN4 XPOT LRPPRC
TPX2 EIF2S2 SYNCRIP NCBP2 CSNK2A1 DBF4 LBR MAT2A TAF5 G3BP1 POGLUT3 BUB1 CRY1 CLIC4 PPP3R1 METAP2 GRPEL2 RPA1 CCT4 WDR75 ELOCP19 IPO7 WBP11 EEF1A1 TARS1
AHCTF1 HNRNPA1 SCRN1 SRP68 ACTR2 SLBP DCUN1D5 TOMM20 CEBPZ LIN9 USP14 RDH14 RP11-529F4.1 DUSP12 NT5C2 EPRS1 HSF2 TMEM70 KIF11 ATP1B3 UCK2 RP11-452J6.2 METTL4 EEF1E1P1 CUL1
UBE2J1 DIMT1 MTPN PRNP KPNA3 RP11-111K18.1 MIS12 HSPA9 SLC25A3 E2F6 FKBP1A GEMIN5 IGF2BP2 PDE6D MKRN2 RAVER2 DENR DHX33 BOD1 INTS7 ABCE1 OLA1 GNPNAT1 WDR43 ERCC6L
OBI1 SNRPGP15 BTF3L4P2 NEMP1 CTD-2010I16.1 PDSS1 ETV1 LDHB ASF1A YARS1 HNRNPC KHDRBS1 SLC25A32 CEP57 UTP18 RPL6 BNIP3P11 GOPC RP11-562I5.2 ASNSD1 GLMN SSRP1 FBXO28 RFC3 ABHD17B
ZC3H7A ORMDL1 HSPD1 ACSL3 RAB3GAP1 TSEN15 IMMT DEPDC1 NOL11 SLC25A36 RP11-340E6.1 EIF3E CS RPL5 CDC6 CAP2 EMP1 MTERF3 MCTS2 RPL19 KPNA2 ATF4 RP11-408P14.1 CBX3 RRM2
SMARCD1 EZH2 EEF1G HNRNPA2B1 TSR1 SRSF9 RP11-326C3.16 GDAP1 ACTL6A BTBD1 SPRY2 FERMT2 NUP153 TAF9 HMG20A MSL3B CHAMP1 HNRNPAB SASS6 NPIPA2 PIP4P2 RP11-458F8.1 NUF2 HMGA1 NUP205
RAD51AP1 UBQLN1 SLC7A1 ERLIN1 CDC7 LTV1 BTF3 CDCA7 WDR26 GPATCH11 NCAPD2 SELENOI RP4-800M22.1 DDX20 CKAP5 SRPK1 POLR1E RP11-114F3.5 CDK2 SERTAD2 TTK SNRNP48 ZNF22 U2SURP FABP5P7
EXTL2 RSL24D1P6 RANP1 SAE1 PPP6C RP3-468K18.6 PICALM VN1R42P TSACC HSPA13 RP11-29H23.7 RAC1 AK3P3 PA2G4 DDX46 CYCSP10 SRSF2 DDX42 C9orf40 FEZ2 FAM27B RP11-835E18.4 FARSB MCM10 ADSS2
NFE2L3 NASP MED30 RPL26 MTREX RP11-110I1.5 PAK2 PARP1 TFDP1 UBXN7 YWHAQ RAB10 TFRC YTHDF2 OPA1 NUP54 HSPA4 NIFK ABCF2 PAFAH1B1 ASNS PREP COLGALT2 NUDT4 ARMC1
IPO9 UBLCP1 RPL23AP64 PTP4A2P1 FUBP3 CNRIP1 PFN1P4 HMGB1 RANBP9 RMP64 PBX3 GTF2H3 MAP4K3 ARL8B TYMS FBXO5 PCBP2 ARHGAP11A PRIM2 PPAT BAG2 RP11-673C5.1 USP10 AKIRIN1 MTHFD2
USP7 DDX21 CCND1 RARS1 CHRAC1 RP11-529A4.4 SCYL2 RP11-390G14.1 SUZ12 PARP2 ASAP1 RP11-599B13.8 RAN TMED6 MGME1 RP11-521C10.1 STIL CFL2 SHMT2 AL109927.1 C4orf46 CCT2 UCHL5 SLC16A1 SRSF1
